Toxicocalamus preussi: curated Gene Ontology annotations
Source: UniProt-GOA
Evidence codes: ISS sequence or structural similarity

mitochondrial inner membrane (cellular component, GO:0005743)
- MT-CYB (Cytochrome b): located in, ISS
